# sterol homeostasis

Organism: Rattus norvegicus
Source: Gene Ontology annotations
Aspect: biological process
Evidence codes: IEA electronic annotation; ISO sequence orthology; ISS sequence or structural similarity

Any process involved in the maintenance of an internal steady state of sterol within an organism or cell.

Genes annotated directly (7):
- Abcd1 (ATP binding cassette subfamily D member 1): involved in, ISO
- Abcg8 (ATP binding cassette subfamily G member 8): acts upstream of or within, ISO
- Nr1h3 (nuclear receptor subfamily 1, group H, member 3): involved in, ISO
- Nus1 (NUS1 dehydrodolichyl diphosphate synthase subunit): acts upstream of or within, ISO
- Rab18 (RAB18, member RAS oncogene family): involved in, ISS; ISO
- Scd (stearoyl-CoA desaturase): involved in, IEA; ISO
- Xbp1 (X-box binding protein 1): involved in, ISS; ISO

Further genes annotated to more specific terms (113):
Apoa1, Lipg, Fabp1, Soat2, Alms1, Osbpl1a, Insig1, Ldlrap1, Mir185, Sirt1, Dctn1, Hsdl2, Abca5, Ttc39d, Abcg5, Commd1, Mir33, Furin, Cyp7b1, Mir148a, Pnlip, Tspo, Mir19b2, Malrd1, Gphra,
Angptl3, Gpihbp1, G6pc1, Commd9, Lcat, Mylip, Pla2g12b, Fgfr4, Nr1h4, Pcsk5, Pnliprp1, Hpn, Sec24a, Apoa5, Lrp5, Apoa4, Nr5a2, Mttp, Fabp4, Mia2, Tmem97, Lipc, Nr1h5, Pcsk9, Ces1d,
Negr1, Ehd1, Vapa, Hnf4a, Tsku, Ampd2, Nfe2l1, Lamtor1l1, Fabp3, Rora, Lpl, Lamtor1, Cav3, Srebf2, Scarb1, Npc1l1, Plpp6, Apob, Errfi1, Abcb11, Ephx2, Raly, Abca2, Nr1h2, Mir132,
Soat1, Pex2, Apoa2, Lrp1b, Abcg4, Mir144, Ldlr, Med13, Gpr39, Apoc3, Il18, Apoe, Ldah, Gramd1b, Lima1, Nr1d1, Rilp, Ncor1, Acox1, Abcg1, Dgat2, Hdac9, Cyp7a1, Npc1, Ttc39b,
Npc2, Pnliprp2, Plscr3, Mir19b1, Cd24, Pla2g10, Mir27b, Rab7a, Mir182, Cav1, Gpr180, Abca1, Hmgcr

Identifier: GO:0055092
Parent terms: is a lipid homeostasis
Child terms with annotated genes: cholesterol homeostasis (117)
